Organism: Dictyostelium discoideum
Source: Gene Ontology annotations
Aspect: biological process
Evidence codes: IEA electronic annotation

Genes annotated directly: involved in, IEA (5):
- DDB_G0272636 (hypothetical protein)
- mcfQ (mitochondrial substrate carrier family protein)
- mcfM (mitochondrial substrate carrier family protein)
- mcfI (mitochondrial substrate carrier family protein)
- DDB_G0274069 (hypothetical protein)

GO term: FAD transmembrane transport
The process in which flavin-adenine dinucleotide (FAD) is transported across a membrane. FAD forms the coenzyme of the prosthetic group of various flavoprotein oxidoreductase enzymes, in which it functions as an electron acceptor by being reversibly converted to its reduced form.
Identifier: GO:0035350
Synonyms: FAD membrane transport
Parent terms: is a FAD transport; is a nucleotide transmembrane transport
